Organism: Homo sapiens
Source: Harmonizome dataset HMDB Metabolites of Enzymes
Set type: metabolite
Association: protein-metabolite associations by manual literature curation
Measurement: association by literature curation

Genes (34):
- PNLIPRP1 (pancreatic lipase related protein 1)
- MTTP (microsomal triglyceride transfer protein)
- PLB1 (phospholipase B1)
- MGLL (monoglyceride lipase)
- APOA5 (apolipoprotein A5)
- LIPG (lipase G, endothelial type)
- APOB (apolipoprotein B)
- PNLIPRP2 (pancreatic lipase related protein 2 (gene/pseudogene))
- APOC3 (apolipoprotein C3)
- PNLIP (pancreatic lipase)
- LIPA (lipase A, lysosomal acid type)
- LIPE (lipase E, hormone sensitive type)
- APOA4 (apolipoprotein A4)
- APOE (apolipoprotein E)
- LPL (lipoprotein lipase)
- MOGAT1 (monoacylglycerol O-acyltransferase 1)
- CPT1A (carnitine palmitoyltransferase 1A)
- CETP (cholesteryl ester transfer protein)
- SLC27A1 (solute carrier family 27 member 1)
- CES1 (carboxylesterase 1)
- CD36 (CD36 molecule (CD36 blood group))
- LIPF (lipase F, gastric type)
- DGAT1 (diacylglycerol O-acyltransferase 1)
- P4HB (prolyl 4-hydroxylase subunit beta)
- CPT2 (carnitine palmitoyltransferase 2)
- LIPC (lipase C, hepatic type)
- PNPLA3 (patatin like domain 3, 1-acylglycerol-3-phosphate O-acyltransferase)
- DGAT2 (diacylglycerol O-acyltransferase 2)
- PNPLA4 (patatin like domain 4, phospholipase and triacylglycerol lipase)
- MOGAT3 (monoacylglycerol O-acyltransferase 3)
- MOGAT2 (monoacylglycerol O-acyltransferase 2)
- APOA1 (apolipoprotein A1)
- CPT1B (carnitine palmitoyltransferase 1B)
- CEL (carboxyl ester lipase)

Gene list: TG(20:3(5Z,8Z,11Z)/22:2(13Z,16Z)/20:3n6)
Link: http://www.hmdb.ca/metabolites/HMDB51235
